Organism: Homo sapiens
Source: GenCC gene-disease validity submissions

Genes (2):
- OTX2 (orthodenticle homeobox 2): strong (autosomal dominant, PanelApp Australia) PMID:24167467 PMID:25589041
- PRRX1 (paired related homeobox 1): limited (autosomal dominant, Ambry Genetics); limited (unknown, Labcorp Genetics (formerly Invitae)) PMID:7758948 PMID:9729491; supportive (autosomal dominant, Orphanet) PMID:21294718; limited (autosomal dominant, G2P) PMID:21294718 PMID:22211708; 2 more

Disease: agnathia-otocephaly complex
Identifier: MONDO:0008740
